Organism: Homo sapiens
Source: miEAA, NPInter mature

microRNAs (26):
hsa-miR-103a-2-5p hsa-miR-106a-3p hsa-miR-106b-3p hsa-miR-204-3p hsa-miR-20b-3p hsa-miR-211-3p hsa-miR-219a-5p hsa-miR-299-3p hsa-miR-31-5p hsa-miR-3184-3p hsa-miR-335-3p hsa-miR-362-5p hsa-miR-374a-3p hsa-miR-374b-3p hsa-miR-374c-5p hsa-miR-423-5p hsa-miR-4782-5p hsa-miR-495-3p hsa-miR-500b-5p hsa-miR-519d-3p hsa-miR-526b-3p hsa-miR-5688 hsa-miR-582-3p hsa-miR-655-3p hsa-miR-6835-3p
hsa-miR-93-3p

microRNA set: NONHSAG042613
